Organism: Homo sapiens
Source: Enrichr library GeDiPNet 2023
Set type: genes associated with a disease
Resource: http://gedipnet.bicnirrh.res.in/

Genes (269):
ABCA4, ABCD1, AGBL5, AHI1, AHR, AHSG, ALG1, ALMS1, ALX4, AMACR, ANTXR1, AR, ARHGEF18, ARL2BP, ARL3, ARL6, ARSL, ATRX, BBIP1, BBS1, BBS10, BBS12, BBS2, BBS4, BBS5,
BBS7, BBS9, BCS1L, BEST1, BMP15, BMPR1B, BRCA1, BRCA2, BRIP1, CA4, CAMKMT, CCDC28B, CDHR1, CDKN1C, CEP290, CERKL, CFAP418, CGB3, CHD7, CHRNG, CLPP, CLRN1, CNBP, CNGA1, CNGB1,
COQ2, CRB1, CRX, CTDP1, CUL4B, CYB5A, CYP17A1, CYP19A1, DCAF17, DDB2, DHDDS, DHH, DHX38, DMPK, DMRT3, DMXL2, DNM1L, EIF2S3, ERCC1, ERCC2, ERCC3, ERCC4, ERCC5, ERCC6, ERCC8,
EYS, FAM161A, FANCA, FANCB, FANCC, FANCD2, FANCE, FANCF, FANCG, FANCI, FANCL, FANCM, FEZF1, FGF17, FGFR1, FMR1, FSCN2, FSHB, GABRD, GALT, GATA4, GLI2, GLI3, GNAS, GNRH1,
GNRHR, GUCA1B, HAMP, HDAC8, HFE, HGSNAT, HJV, IDH3A, IDH3B, IFT140, IFT172, IFT27, IFT74, IFT88, IGF1, IL17RD, IMPDH1, IMPG2, INPP5K, ITGB6, KCNAB2, KIAA1549, KISS1R, KIZ, KLHL7,
LAS1L, LEP, LEPR, LHB, LHCGR, LHX3, LMNA, LRAT, LZTFL1, MAD2L2, MAGEL2, MAK, MAP3K1, MCM9, MERTK, MGME1, MKKS, MKS1, MRE11, MRPS7, MYH3, NECTIN1, NEK2, NPHP1, NR0B1,
NR2E3, NR5A1, NRL, OFD1, OPA1, PALB2, PCARE, PCSK1, PDE11A, PDE4D, PDE6A, PDE6B, PDE6G, PDE8B, PEX1, PEX6, PHF6, PHGDH, PMM2, POLD1, POLE, POLG, POLR1C, POLR3A, POLR3B,
POMC, POMGNT1, PPM1B, PRCD, PRDM16, PREPL, PRKACA, PRKAR1A, PRL, PROM1, PROP1, PRPF3, PRPF31, PRPF4, PRPF6, PRPF8, PRPH2, PSAT1, PTDSS1, RAD51, RAD51C, RBM28, RBP3, RDH12, RECQL4,
REEP6, RERE, RFWD3, RGR, RHO, RIN2, RLBP1, ROM1, RP1, RP2, RP9, RPE65, RPGR, RRM2B, SAG, SAMD9, SCAPER, SCP2, SDCCAG8, SEMA3E, SEMA4A, SGPL1, SIL1, SIN3A, SKI,
SLC29A3, SLC39A4, SLC3A1, SLC52A2, SLC52A3, SLC7A14, SLX4, SMAD4, SMCHD1, SNAP29, SNRNP200, SOHLH1, SOX10, SOX9, SPATA7, SRY, STEAP3, STS, STUB1, TAC3, TACR3, TGFB1, TOPORS, TP53, TRIM32,
TTC8, TUB, TULP1, TWNK, TYMP, UBE2T, USH2A, VAMP7, WDPCP, WRN, WT1, WWOX, XPA, XPC, XRCC2, ZBTB20, ZFPM2, ZNF408, ZNF513

Set: Hypogonadism
